ZNF300 (zinc finger protein 300)
Homo sapiens, GTRD 20.06

Method: at least one ChIP-seq meta-cluster of the factor in the promoter, -1000 to +100 bp from the transcription start site

Bound genes (7):
- ENSG00000232743
- ENSG00000280429
- ENSG00000283525
- IFI44L (interferon induced protein 44 like)
- LINC00330 (long independently transcribed non-coding RNA 330)
- LOC100289091 (ATP synthase membrane subunit g pseudogene)
- MIR99AHG (mir-99a-let-7c cluster host gene)
